GO term: dorsal/ventral pattern formation
Species: Drosophila melanogaster
Database: Gene Ontology annotations
Description: The regionalization process in which the areas along the dorsal/ventral axis are established that will lead to differences in cell differentiation. The dorsal/ventral axis is defined by a line that runs orthogonal to both the anterior/posterior and left/right axes. The dorsal end is defined by the upper or back side of an organism. The ventral end is defined by the lower or front side of an organism.
Identifier: GO:0009953
Synonyms: dorsal-ventral pattern formation; dorsoventral pattern formation
Parent terms: is a regionalization
Child terms with annotated genes: dorsal/ventral pattern formation, imaginal disc (58); dorsal/ventral axis specification (73); determination of dorsal/ventral asymmetry (5); determination of dorsal identity (2); determination of ventral identity (1)
Aspect: biological process
Evidence codes: IBA biological aspect of ancestor; IDA direct assay; IEA electronic annotation; IGI genetic interaction; IMP mutant phenotype; TAS traceable author statement

Genes annotated directly (40):
- cact (cactus): involved in, IMP PMID:16782008; IMP PMID:1794309; IMP PMID:7705656; IMP PMID:9025065
- tkv (thickveins): involved in, IGI with dpp PMID:8044837; IMP PMID:8044837
- tok (tolkin): involved in, IBA
- fs(1)K10 (female sterile (1) K10): involved in, TAS PMID:9642168
- srw (shrew): involved in, IMP PMID:17969149; IMP PMID:9435287
- CalpA (Calpain-A): involved in, IDA PMID:19442719
- put (punt): involved in, IGI with dpp PMID:7697719; IMP PMID:7697720
- pAbp (poly(A) binding protein): involved in, IMP PMID:18082158
- shn (schnurri): involved in, IMP PMID:11290303; IMP PMID:7774017
- Myd88 (Myd88): involved in, IMP PMID:12524523
- eca (eclair): involved in, IMP PMID:15327786
- tub (tube): involved in, IMP PMID:10512628; IGI with pll PMID:8244004
- sax (saxophone): involved in, IGI with dpp PMID:8044837; IMP PMID:8044837; IBA
- wol (wollknaeuel): involved in, IMP PMID:18403407
- dl (dorsal): involved in, IDA PMID:30982648; IMP PMID:9025065
- Cbl (Cbl proto-oncogene): involved in, IMP PMID:21340027
- cuff (cutoff): involved in, IMP PMID:17363252
- Dsor1 (Downstream of raf1): involved in, IGI with fs(1)K10 PMID:7958887
- CrebA (Cyclic-AMP response element binding protein A): involved in, IGI with dpp PMID:9006079
- cup (cup): involved in, IMP PMID:18082158
- ind (intermediate neuroblasts defective): involved in, TAS PMID:12593977; TAS PMID:15221856
- tld (tolloid): involved in, IBA
- spz (spatzle): involved in, IDA PMID:18790733
- gd (gastrulation-defective): involved in, IMP (happens during gastrulation) PMID:12493753
- sog (short gastrulation): involved in, IBA
- scw (screw): involved in, TAS PMID:14642751; IMP PMID:7958918
- Spn27A (Serpin 27A): involved in, IMP PMID:14654000; IMP PMID:14667416
- cic (capicua): involved in, IMP PMID:17255944
- ea (easter): involved in, IMP (happens during gastrulation) PMID:12493753
- dpp (decapentaplegic): involved in, IGI with put PMID:7697719; IGI with sax, tkv PMID:8044837; IMP PMID:8330541
- sqd (squid): involved in, TAS PMID:12441250; IMP PMID:18082158; TAS PMID:9642168
- Lam (Lamin): involved in, IMP PMID:11533666
- pll (pelle): involved in, IGI with tub PMID:8244004; IMP PMID:9025065
- Med (Medea): involved in, IMP PMID:9502724; IMP PMID:9502733
- lolal (lola like): involved in, IMP PMID:27401231
- bai (baiser): involved in, IMP PMID:15327786
- Dlip3 (Dorsal interacting protein 3): involved in, IGI with dl PMID:18538389; IMP PMID:18538389
- N (Notch): involved in, IEA
- Dr (Drop): involved in, TAS PMID:12593977; TAS PMID:15221856
- Cf2 (Chorion factor 2): involved in, IMP PMID:8647437

Further genes annotated to more specific terms (113):
Psn, fng, Axn, Su(dx), BicD, AnxB9, nmo, mir-279, snk, pip, rin, spoon, Shc, 14-3-3epsilon, dally, S, Dp, spn-D, cni, peb, milt, CkIIbeta, csw, pnt, grk,
cactin, mir-14, drpr, Parp1, lilli, D, sktl, tara, sty, asun, osa, orb, CG8405, skd, mael, Su(H), spn-E, H, tsu, capt, chm, Slh, glo, tsh, Dhc64C,
mts, gammaSnap1, dlp, sbb, Dll, Su(Tpl), Vml, spn-B, ap, Raf, sll, enc, wg, CG4477, crb, CG5890, gammaTub37C, sel, Syp, cnc, vg, mir-184, faf, Lis-1, ndl,
wbl, jvl, Mrp4, Cow, lig, Pkc98E, Khc, nmd, sno, wek, Tl, CSN5, egl, CkIIalpha, Egfr, CG8149, Mpcp2, clos, MFS14, CG1943, Delta, E(spl)mgamma-HLH, mir-282, krimp, Sulf1,
nuf, cbt, Notum, CG8369, CG14073, spn-A, aos, loco, Rab7, Pcif1, mus301, flw, Fmr1
